Major dietary changes in last 5 years (illness) 1538 1
Homo sapiens, Enrichr library UK Biobank GWAS v1

Set type: genes mapped to variants associated with a trait
Resource: https://www.ukbiobank.ac.uk/tag/gwas/

Genes (12):
- ARMC1 (armadillo repeat containing 1)
- CCDC59 (coiled-coil domain containing 59)
- CDKN2B (cyclin dependent kinase inhibitor 2B)
- COBL (cordon-bleu WH2 repeat protein)
- CYP21A2 (cytochrome P450 family 21 subfamily A member 2)
- FHL2 (four and a half LIM domains 2)
- FOLH1 (folate hydrolase 1)
- HLA-B (major histocompatibility complex, class I, B)
- HLA-DRB1 (major histocompatibility complex, class II, DR beta 1)
- PCSK9 (proprotein convertase subtilisin/kexin type 9)
- RRS1 (regulator of ribosome synthesis 1)
- TCF7L2 (transcription factor 7 like 2)
